Organism: Mus musculus
Source: PathWhiz, Enrichment Map gene sets
Note: members projected from human orthologs

Genes (18):
- Pfkfb1 (6-phosphofructo-2-kinase/fructose-2,6-biphosphatase 1)
- Akr1b1 (aldo-keto reductase family 1 member B)
- Aldoa (aldolase A, fructose-bisphosphate)
- Pmm1 (phosphomannomutase 1)
- Fcsk (fucose kinase)
- Tpi1 (triosephosphate isomerase 1)
- Mpi (mannose phosphate isomerase)
- Hk1 (hexokinase 1)
- Sord (sorbitol dehydrogenase)
- Fbp1 (fructose bisphosphatase 1)
- Fpgt (fucose-1-phosphate guanylyltransferase)
- Gmppb (GDP-mannose pyrophosphorylase B)
- Aldob (aldolase B, fructose-bisphosphate)
- Phpt1 (phosphohistidine phosphatase 1)
- Khk (ketohexokinase)
- Pfkl (phosphofructokinase, liver, B-type)
- Gfus (GDP-L-fucose synthase)
- Gmds (GDP-mannose 4, 6-dehydratase)

Pathway: Fructose Intolerance, Hereditary
Identifier: PW000702
